Term: optic atrophy
Species: Homo sapiens
Database: DISEASES (Jensen lab), knowledge channel; confidence from 1 to 5
Description: An optic nerve disease that is characterized the death of the retinal ganglion cell axons that comprise the optic nerve.
Identifier: DOID:5723
Synonyms: atrophy of optic disc
Parent terms: is a optic nerve disease; is a Atrophy
Child terms with annotated genes: deafness-dystonia-optic neuronopathy syndrome (1); spastic ataxia (1); 3-methylglutaconic aciduria type 3 (1); Hereditary Optic Atrophies (22)

Genes annotated directly (1):
- OPA3 (outer mitochondrial membrane lipid metabolism regulator OPA3): confidence 5, MedlinePlus

Further genes annotated to more specific terms (23):
CEP290, CISD2, DNAJC30, IQCB1, MT-ATP6, MT-CO1, MT-CO3, MT-CYB, MT-ND1, MT-ND2, MT-ND4, MT-ND4L, MT-ND5, MT-ND6, NDUFS2, NPHP1, NPHP4, PRICKLE3, SACS, SDCCAG8, TIMM8A, WDR19, WFS1
